O'nyong-nyong virus strain Gulu: curated Gene Ontology annotations
Source: UniProt-GOA
Evidence codes: ISS sequence or structural similarity

ATP hydrolysis activity (molecular function, GO:0016887)
- P13886 (Polyprotein P1234): enables, ISS

mRNA 5'-triphosphate monophosphatase activity (molecular function, GO:0140818)
- P13886: enables, ISS

poly(A) RNA polymerase activity (molecular function, GO:1990817)
- P13886: enables, ISS

ribonucleoside triphosphate phosphatase activity (molecular function, GO:0017111)
- P13886: enables, ISS

host cell Golgi apparatus (cellular component, GO:0044177)
- P22056 (Structural polyprotein): located in, ISS

host cell cytoplasm (cellular component, GO:0030430)
- P22056: located in, ISS
- P13886: located in, ISS

host cell cytoplasmic vesicle membrane (cellular component, GO:0044162)
- P13886: located in, ISS

host cell endoplasmic reticulum (cellular component, GO:0044165)
- P22056: located in, ISS

host cell nucleus (cellular component, GO:0042025)
- P22056: located in, ISS
- P13886: located in, ISS

host cell plasma membrane (cellular component, GO:0020002)
- P22056: located in, ISS
- P13886: located in, ISS

virion membrane (cellular component, GO:0055036)
- P22056: located in, ISS

symbiont-mediated suppression of host toll-like receptor signaling pathway (biological process, GO:0039722)
- P22056: involved in, ISS
